Organism: Mus musculus
Source: Gene Ontology annotations
Aspect: molecular function
Evidence codes: IEA electronic annotation; ISO sequence orthology; ISS sequence or structural similarity

Genes annotated directly (4):
- Adprs (ADP-ribosylserine hydrolase): enables, ISS; IEA; ISO
- Macrod1 (mono-ADP ribosylhydrolase 1): enables, IEA; ISS
- Macrod2 (mono-ADP ribosylhydrolase 2): enables, ISS; IEA
- Oard1 (O-acyl-ADP-ribose deacylase 1): enables, ISS; IEA; ISO

GO term: O-acetyl-ADP-ribose deacetylase activity
Catalysis of the reaction O-acetyl-ADP-ribose + H2O = ADP-ribose + acetate. Removes the acetyl group from either the 2'' or 3'' position of O-acetyl-ADP-ribose.
Identifier: GO:0061463
Parent terms: is a deacetylase activity; is a carboxylic ester hydrolase activity
